thymine catabolic process
Caenorhabditis elegans, Gene Ontology annotations

The chemical reactions and pathways resulting in the breakdown of thymine, 5-methyluracil, one of the two major pyrimidine bases present (as thymidine) in DNA but not found in RNA other than (as ribothymidine) in transfer RNA, where it is a minor base.

Identifier: GO:0006210
Synonyms: thymine breakdown; thymine catabolism; thymine degradation
Parent terms: is a pyrimidine nucleobase catabolic process; is a thymine metabolic process
Aspect: biological process
Evidence codes: IBA biological aspect of ancestor; IDA direct assay; ISS sequence or structural similarity

Genes annotated directly (3):
- dpyd-1 (Dihydropyrimidine dehydrogenase): involved in, ISS; IBA
- alh-8 (putative methylmalonate-semialdehyde/malonate-semialdehyde dehydrogenase): involved in, IBA
- upb-1 (Beta-ureidopropionase): involved in, IDA PMID:20840592
